# Catecholamine Metabolic Process (GO:0006584)

Organism: Homo sapiens
Source: Enrichr library GO Biological Process 2026
Set type: genes annotated to a Gene Ontology biological process
Resource: http://www.geneontology.org/

Genes (14):
- ATP7A (ATPase copper transporting alpha)
- COMT (catechol-O-methyltransferase)
- DDC (dopa decarboxylase)
- DRD1 (dopamine receptor D1)
- DRD2 (dopamine receptor D2)
- DRD3 (dopamine receptor D3)
- PAH (phenylalanine hydroxylase)
- PNMT (phenylethanolamine N-methyltransferase)
- PRKN (parkin RBR E3 ubiquitin protein ligase)
- RNF180 (ring finger protein 180)
- SNCAIP (synuclein alpha interacting protein)
- SULT1A3 (sulfotransferase family 1A member 3)
- SULT1A4 (sulfotransferase family 1A member 4)
- TOMT (transmembrane O-methyltransferase)
